# APBB1

Organism: Homo sapiens
Source: miEAA, miRTarBase mature

microRNAs (3):
- hsa-miR-148b-3p
- hsa-miR-331-3p
- hsa-miR-335-5p
